Disease: autosomal recessive congenital ichthyosis 9
Species: Drosophila melanogaster
Database: Alliance of Genome Resources disease annotations
Description: An autosomal recessive congenital ichthyosis characterized by fine erythrodermic scales, palmoplantar hyperlinearity, thick orthohyperkeratosis, hypergranulosis, moderate acanthosis and mild alopecia that has material basis in homozygous mutation in the CERS3 gene on chromosome 15q26.
Identifier: DOID:0060718
Synonyms: ARCI9
Parent terms: is a autosomal recessive congenital ichthyosis
Evidence codes: IEA electronic annotation

Associated genes (1):
- schlank (schlank): implicated via orthology, IEA based on CERS3 (Hsa)
